dystonia 9
Xenopus tropicalis, Alliance of Genome Resources disease annotations

A dystonia that is characterized by paroxysmal choreoathetosis and progressive spastic paraplegia, with episodes often precipitated by alcohol, fatigue, or emotional stress, and that has material basis in autosomal dominant inheritance of heterozygous mutation in the solute carrier family 2 member 1 (SLC2A1) gene on chromosome 1p34.

Identifier: DOID:0090044
Synonyms: DYT9; episodic choreoathetosis/spasticity; kinesigenic choreoathetosis with episodic ataxia and spasticity; paroxysmal choreoathetosis with episodic ataxia; paroxysmal choreoathetosis with spasticity
Parent terms: is a autosomal dominant disease; is a glucose transporter type 1 deficiency syndrome; is a dystonia; is a Muscle Spasticity
Evidence codes: IEA electronic annotation

Associated genes (1):
- slc2a1 (solute carrier family 2 (facilitated glucose transporter), member 1): implicated via orthology, IEA based on SLC2A1 (Hsa)
